Organism: Escherichia coli K-12
Source: Gene Ontology annotations
Aspect: molecular function
Evidence codes: EXP inferred from experiment; IDA direct assay; IEA electronic annotation

Genes annotated directly (1):
- gsk: enables, EXP PMID:10879466; IDA PMID:7665468; IEA

GO term: guanosine kinase activity
Catalysis of the reaction: ATP + guanosine = ADP + GMP.
Identifier: GO:0106366
Parent terms: is a nucleoside kinase activity
